Gene set: renal cell carcinoma cell line
Species: Homo sapiens
Database: Harmonizome dataset TISSUES Text-mining Tissue Protein Expression Evidence Scores
Set type: tissue
Association: protein-tissue associations from automated text-mining of biomedical literature
Measurement: association by text-mining

Genes (450):
VHL, HIVEP3, IFNA1, SLC49A4, ANP32CP, GNG4, LRRC2, TNFSF10, HIF1A, UBE2QL1, MTOR, CA9, EDN2, CDH6, FLCN, MAP1LC3C, ZNF419, ZNF773, KLLN, CCND1, CASP3, FAM107A, TP53, AKT1, HDAC9,
MIR215, GBP4, BIRC5, EPAS1, TMEM74, FHIT, TBC1D10C, STAT3, BAX, DLEC1, CDK2, RASSF1, EGFR, CDKN1A, FUCA2, MMP9, TNF, PRCC, STAT1, HEPACAM, ANAPC2, PBRM1, XIAP, TYMP, SPINT2,
CASP9, ANXA5, TRIM8, CDH1, RPRM, PARP4, IL2, ST8SIA2, IL6, RHEBL1, TBL2, FGF2, TXNDC5, MMP2, ANP32A, DYNC1I1, TOP1MT, TGDS, ABCB1, LUC7L3, NDRG2, VEGFA, CASP7, GPR160, LOX,
MET, TOP1, GJB1, CMTM3, CDK6, SIGLEC7, CTNNA2, ZFP36L1, OVOL1, HLA-B, TMSB15A, RUBCN, TFE3, IL4, TRMT1, IFNK, ICAM1, CD70, RPLP2, SRC, ECE1, FN1, MVP, TEAD3, CA12,
CADM4, STX2, PHYH, COL15A1, BLVRA, H2AX, CYP1B1, CCNE1, RANBP9, KRT37, ERAP2, NKX1-1, SLC16A5, BCL2L1, HLA-A, TNFRSF10B, MIR217, NUB1, MICA, SFRP1, MCRIP2, CDH2, TYMS, EGLN3, TGM2,
CDKN1B, PDLIM4, PITX1, SHARPIN, KISS1, DKK3, CASP8, TNFRSF10A, PLAU, DNMT1, STX1A, APAF1, ZEB2, JUN, CDK4, PIGF, MLEC, SLC22A3, LAP3, YAP1, ITGB1, MDM2, ZFP36L2, CAPG, TGFB1,
MSH3, FMNL1, CDKN2A, XG, CDH4, PAX2, SART3, HLA-C, TNFRSF10C, TIMP1, PROC, JAK1, KAT8, PPFIA3, ITGA4, TBCA, SAV1, FGF5, HNF1B, TEP1, ARSA, PDGFRB, IL13, ALOX12, UCHL1,
CRADD, TRAF1, BCL2, HLA-G, MTUS1, RCC1, SLC27A2, CDH16, ABCC3, AK1, IFNB1, ANPEP, TIPARP, HGS, IFNA2, IGKV3-20, TGFBR2, DNTT, FRK, TEAD1, NDUFA13, E2F1, PCNA, PAG1, PCSK1N,
FOXL1, PDCD4, EZH2, ELOC, HRAS, PARP1, MITF, ZHX2, RASSF5, PPFIA1, SART1, USP1, FASLG, BRDT, JAK3, MIR21, CARD17P, ITGB8, PTGDR, NCOR2, ATP1B1, ILK, SIVA1, CDH8, COL3A1,
TAGLN2, STAT6, OXA1L, ADGRB1, PRODH, PPARG, AEBP1, TIMP2, DIABLO, ADAM23, HDAC6, BCL2L11, SPAG1, MIR17, SLC29A1, FADS1, EDNRB, CD99, MAP2K6, VCAN, ADGRG1, ITGA2, PTEN, TYRO3, NFKBIB,
NEK8, ABL2, RHOB, KDM5C, RAB27B, CENPV, MKKS, SFN, MKNK1, CYP1A1, DLC1, CD44, ANLN, UBIAD1, HRC, SDHB, EIF2AK2, CCNB1, LAMB2, COMT, BNIP3, DHDH, CAV2, MIR133B, MT1G,
PTGS2, CXCR3, RARB, ECE2, OGFR, UNC5C, MIR183, EPB41L1, FUCA1, CXCL16, ITGA7, ZNF224, CADM1, CXCL8, PLIN2, SERPINA5, ERAP1, IRF1, FGF1, CCNG2, PDCD5, COL14A1, EIF4EBP1, FAXDC2, KDM6A,
DPP4, RAB10, ASPSCR1, FOXM1, KISS1R, EPOR, JAK2, NLE1, IL1B, ATP2C1, VAMP8, TLR10, PLG, TYK2, TPX2, RGS7, BTG3, BECN1, CASP6, SKP2, DKK2, LSAMP, MAP2K1, AHRR, CIITA,
CUL5, E2F5, TEK, KLF6, RAP1GAP, EGFL7, LRPAP1, TGM1, PTER, AK2, RALA, NBL1, RAG2, GANC, FH, GBA1, HMGB2, RYR1, SOCS3, SCGB1A1, PXN, TLR7, PTGER4, TLR6, LGALS3,
NELFCD, BAD, PSMA7, TLR8, PSCA, PGM1, CISH, IFITM1, CXCL10, SFRP2, SRGN, TLR1, ADIPOR1, TLR5, ADAM17, ATR, SERPINA1, PRKDC, CALR, MIA, TCF21, HPRT1, CDH17, KIN, ADAM22,
IDH2, CSF3, KLK10, MDH2, TAP1, ITGA6, UNC5B, MDH1, NEU3, GAL3ST1, PYCARD, UMPS, XAF1, ZFP36, PMS1, PLXNB1, AKR1C4, ULBP2, BAG3, THBS4, TLR3, ADAM15, TERT, CHD4, IL24,
VEGFD, YWHAE, ULBP1, TNFRSF6B, ST3GAL4, FBLN1, SLC22A2, PODXL, SLC1A1, HAND2, SLC2A1, TLR9, SLC29A2, SATB2, MIR210, ITGA5, SATB1, MICB, ANKRD11, CASP4, MST1, ASPH, MYOD1, ACSL1, KYAT1,
H3-7, RHEB, H3-3A, H3-3B, AHR, CYP2B6, PPAN, COL4A3, SELL, E2F4, HNRNPK, MX2, CPT1A, RBMS1, IFNA21, PLA2G6, NMT1, FOLR2, CD58, MSMB, TLR2, IFNA17, HMOX1, TK1, G6PD
